Organism: Mus musculus
Source: Gene Ontology annotations
Aspect: biological process
Evidence codes: IEA electronic annotation; IMP mutant phenotype; ISO sequence orthology

Genes annotated directly (2):
- Ccr2 (C-C motif chemokine receptor 2): involved in, IMP PMID:20234092
- Ptprc (protein tyrosine phosphatase receptor type C): involved in, IEA; ISO

GO term: positive regulation of hematopoietic stem cell migration
Any process that activates or increases the frequency, rate or extent of hematopoietic stem cell migration.
Identifier: GO:2000473
Synonyms: positive regulation of hemopoietic stem cell migration
Parent terms: is a positive regulation of cell migration; is a regulation of hematopoietic stem cell migration
Regulates: positively regulates hematopoietic stem cell migration
